Organism: Homo sapiens
Source: Harmonizome dataset Allen Brain Atlas Adult Human Brain Tissue Gene Expression Profiles
Set type: tissue
Association: gene-tissue associations by differential expression of gene across tissues
Measurement: gene expression by microarray

High expression (1641):
CFAP20DC, MYLK3, DHX40, C16orf46, LRRC9, LRRC3, TMEM67, COL28A1, ECM2, LPAR3, LPAR4, STMND1, ESD, SPAG1, AQP4-AS1, COL8A1, NCBP1, HORMAD2, E2F7, ABCC9, SRY, LOX, RBM43, ADIG, DNAL1,
PROM1, IQGAP2, APOBEC3G, GRAMD2A, TNFRSF11B, SPATS1, PLEKHF2, CAPS, SLC24A1, CAPSL, SPAG6, C6orf52, PIH1D2, PCDHB4, CFAP210, TPTE2P3, FHAD1, SPATA4, COLCA1, COL21A1, CYP4F11, ROPN1L, COLEC12, POGLUT3, PCDHGB6,
AMOT, FAM182A, ODAD2, PIM1, GASK1B, AGBL1, FAM74A1, CASP7, KIAA0825, HACD4, ZNF474, SLC18B1, SAXO2, ITPRID2, CFAP58, POLQ, CEBPA, LIPJ, ANXA1, PPP1R42, PABPC3, ACADL, CFAP300, JUN, KDM1B,
CRISPLD1, C8orf34, C10orf67, CD109, ZNF443, GALNT3, MOB1A, TTC29, SKA2, LRATD2, CEP43, MSTN, CLXN, GK3, IFT56, SLC16A1, NIPSNAP2, ERICH6, FBXL13, CDKL3, MUSK, FZD3, PTPRC, PLOD2, MAGEB2,
LOC100288788, CYP4F12, LTBP4, DYNLRB2, AK7, F11R, DNAH5, GPR183, TAF1B, LOC729222, SLC22A13, RHPN2, CDNF, FBXW10, PAWR, LRRIQ1, GBP1, ADGRA3, DYDC2, MYB, KCTD15, GIMAP2, EID3, KDM3B, ANTXR1,
MICALL2, C22orf15, SERPINA3, TGIF1, ZCRB1, SNX31, C1R, PRUNE1, ABCC4, MYMK, FCGR2A, MATN2, IFT74, CCDC89, NIN, EPPK1, ZNF763, PHC1, GRAMD1C, PLAAT4, MEIG1, CETN3, RIPK1, TDRD3, RASSF9,
PLAAT5, DAW1, FAM167A-AS1, SLC15A2, IL7, DTNA, SLC16A9, ZBBX, SLC22A4, PLTP, WDR38, BMPR1A, ZNF214, C11orf97, LOC339803, TMEM243, ANKRD45, FAS, POU2AF3, C4A, MORN5, P4HA1, FAM180A, GJA1, CD58,
HMGB3P27, GRAMD2B, MTTP, TNFRSF19, TDH, FAM216B, SLC51B, CD36, ZNF606, CRCT1, SMN2, PCLAF, PLCE1, VSIG10L, TRAF3IP2, EXOC5, AGPAT5, GPR75, DNAAF19, LOC79999, PRCP, BMPR1B, MT1F, HSPB8, CCDC170,
SPRTN, NSMCE1, APPL2, ITGB8, TMX1, ID4, ZNF69, SLC7A11, CFAP299, NUP62CL, STON2, TMEM232, MOGAT1, NPL, DNAH6, NEBL, EHF, ZFP36L2, TEX9, CFAP161, WRN, KANSL1L, ATP8B3, DNAH2, CCDC81,
SLC38A3, RSPH4A, TRIL, ARHGAP5, CFAP276, CIRBP-AS1, SFRP4, NADK2, DIRC1, FAM111A, CFAP43, H2AC12, HESX1, GDPD2, EFHB, ACKR3, NEDD1, EFCAB11, PON2, C1QTNF8, LOC646903, DSE, HES1, PAQR7, CCDC121,
CEBPG, BIRC2, GBP3, GABRG1, ENAH, PLEKHA7, AKAP14, SLC14A1, CEP19, PHEX, AKAP19, CSRP2, CFAP47, CHRM4, USP24, AFG1L, MNS1, ZNF658, ZNF396, ACAP2, HMGN3, ZNF432, TWSG1, CLDN22, SYNPO2,
COX6B2, NEK1, HIPK3, NPAS3, IL18, DNAAF4, ARHGAP42, BBOX1, ZNF805, CCDC8, CIBAR2, TLR3, CELA3A, INTU, FSD1L, GOLIM4, WWOX, IRAK1BP1, CFAP52, ACSS3, SPATA24, RGS22, CASC2, DYNLT5, NMI,
ZNF438, DYRK3, UHRF1, SLC2A9, CCDC138, INSL5, SLC2A5, ASPH, CAPS2, HEATR5A, UBXN10, NEBL-AS1, ZNF311, SPEF2, TIGD4, DNAI3, NSUN7, MAP7D3, PPT1, SAXO6, ELN, CC2D2A, NUDT12, CIMAP1A, USP43,
DYNC2LI1, DNAH3, CNN3, LRRC34, FOS, C9orf50, BBS12, SULT1C4, LAMA1, ERAP1, SERBP1, MGST1, PHYHD1, GLTPD2, YBX3, FCGR2B, GNA13, ZNF808, PPIL6, TMEM47, TNC, ABHD4, RSPH9, WEE1, LRRC43,
PSAT1, LCA5L, DCAKD, NUP37, SELENBP1, ZNF735, DNAH9, CFAP90, FAM107A, CFAP126, CRIP1, CATSPERE, CFAP206, CCR5, DNAJC25, PPIC, ZFP3, DRC3, TSPAN3, SORBS1, CIMAP3, PSPH, DIAPH3, FMN2, PON3,
C10orf105, ABI3BP, ELMOD2, DRC2, PSENEN, ULK4, EVI5, RSPH10B, DNAH10, FAM76A, SERP1, MIR99AHG, CA13, PLEKHA4, ZBTB33, B3GNT9, FGD3, ABHD15, CCN2, EAF2, CETN2, SAXO4, PITPNC1, FAM151B, TAS1R1,
SFTPB, CHURC1, PIPOX, WWTR1, CNOT1, DNAAF8, RAB20, CSMD3, STXBP4, AK8, SSPN, ARB2A, MARVELD2, SP3, ZMYND12, PPP4R1, PCDHGB2, ATP1B4, UBR5, DNAAF3, GRTP1, FBXO15, YOD1, EFEMP1, EFHC2,
CABCOCO1, FAM229B, CAPRIN1, PGGT1B, HDGF, CTSO, DYNC2H1, BTC, C5, HMGB1P16, STK33, ZNF440, SGMS2, RNF32, CHPT1, DRC12, GLIS3, CCDC39, E2F5, SERPINI2, MARCHF10, ANTXR2, ITGA2, CFAP53, BRIX1,
ST6GALNAC2, CFI, DNAI7, CYSLTR2, TSGA10, TMEM216, ZNF295-AS1, MRE11, CEACAM22P, TOB1, ERI2, MTHFD2L, DCDC1, IFT88, CFAP91, AQP4, RSPH1, IFT70B, RIBC1, RNF20, WEE2-AS1, MLC1, ASF1A, NCR2, SLC8B1,
MYOZ1, KRTAP5-8, PHYH, MASP1, ZNF473CR, DCDC2, ENKUR, IL20RA, MAT1A, DRC8, DNAH12, DRC1, DNAI4, CFAP61, BNIP2, CHI3L2, BMP3, PPP1R13L, DNAH7, KIF24, CFAP73, RNF43, CNTN3, CCNA2, ADIRF,
CMTM3, LOC442113, TEKT3, GNLY, HNMT, CFAP251, CFAP96, CFAP221, CCDC78, DNALI1, HEPH, CYP11A1, CFAP263, ARRDC4, OSGIN2, IFT20, SNHG10, TMEM123, ZMYND10, TOGARAM2, FBXO36, TTLL3, CCDC146, MLF1, DRC10,
IQCH, RPP38-DT, CLHC1, TTC8, CFAP92, CEP162, LOC728613, TMEM254, ZNF701, NEK11, HYDIN, DNAAF1, LRRC27, LRRC23, IFT81, WDR19, GSTA3, MYCBPAP, WARS2, SPATA6L, HIPK1, CDKN1A, RUVBL1, RABL2A, DRC9,
IQCK, SPAG16, TMEM238, TMEM231, NHLRC4, IK, RFX2, KCNRG, MINDY4, ARMH1, PTGDR, KIF27, FANK1, SPICE1, ODF2L, FAR2P1, DNAAF5, CLIC6, METTL27, POTEI, IQUB, SLC38A6, TMPRSS5, ANKRD26, FOLR1,
LRRC70, PARD3B, CNTRL, ANKMY1, CIMIP5, IFT70A, KLHL21, DZANK1, CHRFAM7A, CIRSR, PIK3C2A, NHLRC2, CEP126, CFAP70, FBLN1, PSTPIP1, CLDN4, LRRC46, CFAP69, AXDND1, INTS2, ENO4, NEK4, CATIP, CFB,
ABITRAM, SNCAIP, PPP4R3B, C15orf62, TNFRSF10B, SETMAR, EFCAB6, ALDH9A1, POLD3, DUSP18, CFAP46, BBS5, TMEM218, RARRES2, CSPP1, TXLNB, BBOF1, CENPK, LRP2BP, PAMR1, ANKFN1, TRDMT1, NAGA, JUND, ODAD4,
AKNA, CD44, CEP83, PROS1, ADAMTSL3, SLC27A6, FZD6, MTARC2, PATL2, CLYBL, TMF1, EFCAB12, WDR49, TNFAIP8, BMP2K, SLC30A1, OGFRL1, TEAD1, MTM1, LARP7, DMD, RBKS, C20orf96, SFRP2, CCDC17,
CACNG6, FSIP1, ABRAXAS1, SPA17, GSTM2P1, COMT, GMEB2, VWA3A, AGT, ZNF19, ITPR2, NOTCH2, CCDC74B, GJA8, ZNF20, SULT1C2, CYBRD1, TCTN2, HKDC1, IFT52, PRPS1L1, FLACC1, CD74, CFAP107, CFAP44,
SNORC, EFHC1, CCDC136, HNRNPF, DPY19L2P2, CIMIP2C, LZTFL1, SNX5, CCL2, TTC21A, DLEC1, DDX60, RAB13, PACRG, PLCD3, PIERCE1, NWD1, RIMKLB, CP, TP53AIP1, HSBP1L1, LINC00310, F5, PABIR3, LRP10,
RP2, CENPL, SOX9, TMT1A, CKS1B, UCA1, SLC25A5-AS1, EMP3, YBX2, RABL2B, SLC30A5, ARFGAP2, NFATC2, WDR35, B3GNT5, S1PR3, POLR3H, CXCL16, CLEC2D, ANKAR, CIMIP6, PFKFB2, TRPS1, MS4A6E, WDR86-AS1,
CPZ, CGB5, DNAJC15, TSPAN6, ARHGAP4, ABCC6, SCIN, TDRP, AHNAK, ANXA2R, PCDHB8, LINC01061, LYPD2, PDPN, KCNA6, CCDC30, PPP1R36, SUMF2, TCF7L1, ID1, RARG, CIPC, HSD17B14, FBXO8, SNTB1,
CWC27, ZC2HC1C, PBRM1, SPATA18, CCDC191, GOLGA2P11, ERMAP, NKAPP1, C6orf118, JRKL, PLCH1, MDH1B, IFT140, TIPIN, PLSCR4, MXRA8, DRC11, CD2, DPY19L2P3, DNAAF11, ZSCAN18, ERI1, FETUB, ZFP36L1, SERPING1,
TMEM234, C11orf16, LRRC74BNL, TOM1L1, NAV2, CD99, ULK4P3, RPGR, C11orf65, GMPR, ITGB4, SPX, C2orf92, CLEC3B, FMO3, G3BP1, APOM, BCO2, IFT54, NPHP1, OFD1, GPR157, SPACA9, C19orf44, SS18,
DDX3Y, RAVER2, CRB1, OSBPL11, ACKR2, ZNF23, DICER1-AS1, TIPARP, PRTFDC1, UBAP1L, TTC23L, SPR, ZNF790, OR13C2, RRAD, PLA2G4A, CCDC66, OTX1, PRKD3, LEKR1, TSLIG2, WWC2, CTBP1-DT, SPATA33, TRDN,
FLNC, RFX4, SOX9-AS1, DARS1, ABCA1, ARHGAP27P1, DNAH1, RAB29, DEUP1, CD69, F2R, ZNF646, UNC119B, CRB2, AEBP1, MMP14, LMLN, HSDL2, CXCL2, C9orf43, ESF1, CYS1, WFDC3, ZHX1, SREK1,
C19orf18, DBI, FAM181A, TEKT4, BCLAF3, TPPP3, KDM3A, UBE3D, ACP6, DDR2, IGFBP5, HCG9, SLPI, ZNF880, C8orf88, ARHGAP5-AS1, OSCP1, BAALC, PLP2, CLU, SLC39A12, SOX2, SLC1A3, SPATA6, LOC100132356,
TGFBR3, MRO, FABP5P3, ZNF217, CNOT9, HEY2, IFI30, MANSC1, CLNS1A, CLEC17A, NXT2, PFN4, PRDM5, MED14, FAM86B1, TYMP, RHPN1-AS1, MCM3, DHFR2, FABP5, RSPH14, CASC15, ARK2N, VWCE, TMEM164,
ARHGEF26, ATP13A4, HLA-DQA2, PRSS45P, FBF1, PTBP1, VASN, CCDC157, TMEM35B, PAXIP1-AS2, CCDC13, NEK7, TMC4, CXCL1, C1RL, HMGN5, HADH, GAS2L1P2, ANKRD13C-DT, RAB23, SLC4A1, FAM182B, DHRSX, RPGRIP1L, SCGB1D1,
CD24, HLA-DOA, CDC26, ANGPT1, PIBF1, LIAT1, CYB5D1, SVOPL, FAM86C2P, GPX8, TSNAXIP1, MAML2, NME5, CFAP184, LINC00663, DLAT, ZMAT1, CD48, GLI2, CCDC15, TEX26, PALLD, C8orf76, KATNAL2, ZBTB42,
TEKT2, S100A2, EPHX2, CCN1, PCSK4, LIFR, CHST14, ALMS1, AK9, SLC25A35, GAS2L2, TMEM107, IFT38, ZNF846, EMP2, LOC100131294, WWC2-AS2, JHY, MRAP, DYNC2I2, HNF4A, CHST6, PRELID2, LPXN, KRTAP21-1,
DNAJC10, RBM41, APLNR, RSPH3, DNAAF10, PDIA6, LCA5, LOC390705, EEF2KMT, COL5A1, CERS1, LOC646517, ODAD1, PDLIM5, NCBP2, ZNF764, DNAJB13, MPDZ, RASSF8, ROR2, SLC7A2, MROH7, SAMD15, DNAI1, FAM124B,
C2orf81, PAXBP1, CLPX, CDH2, MDFIC, FOXJ1, GOLPH3, FAM181B, JAKMIP2, TAF9B, PABPC1, BCL2L12, NHSL2, MOK, KCNJ13, WDR27, COL6A2, TMEM220, MSH5, ARID1A, UBXN11, FOXN3-AS1, RNF19A, NELFA, CEP112,
IFI27L1, DNAAF2, KIF9, CRLS1, SLC6A16, SFMBT1, LRTOMT, TM9SF1, SUGT1P4-STRA6LP-CCDC180, TTLL9, CCDC40, NECAP2, SPAG8, THADA, ARL13B, GOLGA2P5, UBALD2, MOSPD1, HERC5, HHAT, GAN, NFATC1, TGFB2, ACE2, DNAI2,
EOGT, CMTM6, SOD3, NOTCH2NLA, SFTPD, SANBR, GLB1L, ELF4, MYCBP, SPATS2L, PTTG1IP, EIF5B, BOC, H2AC20, STAM2, SKP2, ITGB5, TFEC, PLEKHG4B, ID3, ARMC2, TRIM34, ANG, LRIG3, AGBL2,
PAPLN, SLC2A10, HAUS4, MRC2, GSTM1, OSMR, XRCC4, RAB40A, TCTN1, ADGRD2, HMGB3P22, ARHGAP12, LRBA, ODAD3, ZNF511, LRP6, LINC00671, TNFRSF1A, CASP6, GALNS, ANGPT2, RSAD2, ERBB2, ANKRD31, QSER1,
RNF149, PCDHB5, GSTM5, GON7, SF3B4, C10orf53, MYH15, AK1, SPMIP6, FAT1, DDX5, TMED7, ERLIN2, ST13, SLC60A2, CCNA1, WFDC21P, TPPP2, BBS4, PRRX1, MAPK15, ABHD11, TCF7, NME9, GPR135,
RIIAD1, CPAMD8, CPNE3, CCDC148, HPSE2, NEK10, ITPRIPL2, FADS2, TGIF2, DPPA5, CD81, LOC400684, SLC16A5, H2BC13, CCDC181, PCDHB7, GRSF1, ENKD1, EZR, WDR54, PHF11, APH1B, CLEC7A, SYTL3, PPP4R3A,
CEP95, GTF2IRD2P1, IDNK, EGF, FLJ45079, SERPINB6, PTGR2, SUGCT, RHCE, SMO, PRORP, SH2D4A, MAFIP, ADCY7, GALC, ROCK1, TXNRD3, CAPG, DRC4, BAGE3, CLDN23, SAPCD1, ECRG4, ALDH3A1, BBS2,
PPARA, GEMIN8, ARL6IP6, GLT8D1, GRAMD4, RO60, TC2N, GEM, H2AC21, ICAM1, C22orf23, IQCE, IPO11, RAB36, PRTG, IFRD1, LILRB1, CBY1, GOLM1, BCCIP, ANO6, ERCC6, FSTL1, NUPR1, GBP5,
SDCBP2, CTSH, MORN2, WWC1, AHCYL1, ODF2, TBX10, HSDL2-AS1, CCDC74A, PCDHGA12, CCDC125, CFAP298, TOR1AIP1, LTBP1, DEFB123, PFKFB3, ZDHHC17, SWSAP1, GLB1L2, ATF3, GSTA1, TRPC6, STPG2, RFX1, DDX54,
ARHGEF6, PGGHG, SOCS4, PCNX4, CEP89, SLC41A1, CLK1, PDLIM3, LINC00471, STARD7, CDK2AP1, PCDHB9, ERICH2, HLA-E, MEGF6, EEF1A1P12, CDKL4, TMBIM6, TMEM252, KIAA1671, CKS1BP6, PMP2, H2BC6, PLEC, MCUB,
BCAT2, AK3, GFAP, SWAP70, NONO, HLA-DQA1, CYBB, ACOX2, DOCK7, SOX21, CMSS1, CDADC1, INCA1, ZNF621, ENTPD7, TMED10P1, MSX1, ZNF683, RAMP1, FIBIN, FAM86C1P, TVP23C, HMGN1, VGLL4, ANKRD42,
GSTM2, ZNF788P, GPC4, PROCR, MSI2, ZNFX1, ARHGAP18, GOLM2, WDR31, CCDC163, LRRC37A6P, POTED, DYNLT1, PLEKHA5, SAP30BP, IGSF10, CEP164, IFT43, TPTE, KATNA1, YIF1A, CKLF, APOBEC3D, RBM6, LOC389765,
PCDHGA9, ZEB1, KIF4A, SERPINE2, PTPN21, MT1E, ZNF558, SLC66A3, BCL10, SLC12A4, CHST5, RFX3, PRKD1, WDR73, TRIP4, RGL3, PHF21B, CCDC102A, GBA3, UACA, RNASE4, LIMK2, LOC100049716, VANGL1, TBC1D32,
FGF14-AS2, FANCF, PATZ1, PBLD, SPACA5, SNED1, CDC14A, SELENON, IGHG2, CHORDC1, FAM161A, SEPTIN11, STOX1, ANKEF1, FHIP2B, TTC12, MTSS2, UMODL1-AS1, ITGA6, FLJ38668, H2AC15, FHL1, TUBB4B, TASOR, RNASE6,
FLNA, TTLL5, IFT172, CFAP65, DPY19L1, REST, ZCCHC9, PEBP4, SLC10A1, CCDC80, DSC2, CIB1, TAB2, MYOF, SORD, LAT2, EYA4, MCCC2, SYNE3, CEP57, GPR19, CFAP418, PKD1L2, RPE65, H2AB2,
CBX5, PRDX5, FCGRT, LCN12, B9D1, NFE2L2, MOB1B, ARPIN, BMP7, IL13RA1, KRT7, GNS, BANF1, SP140, ADRB2, PPP2R3B, DERL3, LIX1, H2BC7, TMEM68, HMG20B, ACAD10, LINC00886, SNTA1, GNPAT,
YAP1, OR7E24, RASA4CP, IRF2BP2, PPP1R16A, CCDC122, RPN2, CEP290, FNIP1, SSC5D, RASA3, ENTREP1, FAM228B, FADS1, RSRP1, GSTCD, IRF2, SMAD5, TRIM56, TP73, DTWD2, B9D2, ZNF354C, NIBAN2, HSD17B8,
CENPS, PLCD1, STK3, RHBDD1, MT1G, CYP39A1, DDX3X, NXF2, RNF135, METTL15, CASP9, TRIM5, CCT6B, UVSSA, PRDX6, PPP4R2, CXCL12, TEX15, EFEMP2, IMPDH2, P3H2, FPGT, LINC01590, H2AC13, MCMDC2,
LOC100129034, NTS, CRTAP, C5AR1, PDIA3, RIN2, PRP4K, FCGBP, ZNF799, GP9, CEBPB, NELFE, RHOC, SLC22A11, CD72, NACAD, ACSM5, MIB1, ZNF33B, IKZF4, BAGE4, LOXL3, HSPBAP1, MORN3, GABPB2,
TRIM39, ZNF70, IGHG4, BCAN, OR52E8, RASL12, UBXN2A, DCLK2, SEMG2, DHRS3, ANKFY1, C3, STX2, BLNK, SMPD2, OCA2, C12orf42, SP100, BBS9, RECQL, LOC100128416, PHF5A, ST6GALNAC3, VWA5B1, SHLD2,
LOC728100, SNAPC1, ZNF772, AKAP13, SDHAF3, CAT, H4C4, HVCN1, IL13RA2, ACAD11, SGCE, VEGFC, CAPN8, SALL3, ANKHD1-EIF4EBP3, ZNF548, PNRC2, UBD, CNMD, RALBP1, PDIA4, PCDHB13, TREML1, RUFY1, HMGB1P1,
PHKG1, HDGFL1, HBP1, OR7E156P, SOAT1, CEP128, USP49, NRARP, COQ7, IFT46, YIPF4, CPSF7, BICRA, CRLF3, DUSP1, RGS1, KIF15, IFT80, CRNDE, GYG2, OARD1, WLS, MFRP, NAF1, ZNF181,
TTC36, XPNPEP3, TCP10L3, C5orf15, VEZF1, IL1B, MUC20, RSPRY1, SNAI3, ZNF137P, CEP135, ADGRF1, GZMA, PDIA3P1, HMGA2, KCNK17, MYBPC1, TLR2, CAST, CCL15, C1QC, ZBTB10, LINC00602, IFIH1, UNC93B1,
MIR1915HG, PEX11G, RAD51B, MAP3K8, PARP9, SCAF11, PTRH1, CDC73, NR4A1, KLKB1, P2RY2, DNAJC1, CWC25, PHF10, OCLN, PCDHGA4, MYOM1, TP53I13, KIF19, MOB3A, F3, CITED4, DCAF17, CPED1, ZNF594,
LAMB2, PI4K2B, SLC12A7, UBQLNL, IFT27, TET2, KRTAP1-3, TBCEL, WDR5B, ZNF665, TTLL4, GPR132, INPP5D, GOLGA8J, DEMA1, IL33, NFE2, HDHD3, SCIMP, ZBTB25, POLR2J, TJP2, MLLT1, CCDC14, CXCR4,
PRPF40A, NKAP, DDX59, B3GLCT, NFXL1, LOC644422, PSD2, BCAR3, TNNI3, UQCC5, ATF7, NES, EVA1B, NOX5, RBM22, CDCA7

Gene set: paraventricular nuclei, right of thalamus, right
